estrogen metabolic process
Homo sapiens, Harmonizome dataset GO Biological Process Annotations 2015

The chemical reactions and pathways involving estrogens, C18 steroid hormones that can stimulate the development of female sexual characteristics. Also found in plants. (Gene Ontology, GO_0008210)

Link: http://amigo.geneontology.org/amigo/term/GO:0008210
Set type: biological process

Genes (21):
- COMT (catechol-O-methyltransferase)
- CYP11A1 (cytochrome P450 family 11 subfamily A member 1)
- CYP19A1 (cytochrome P450 family 19 subfamily A member 1)
- CYP1B1 (cytochrome P450 family 1 subfamily B member 1)
- HSD17B1 (hydroxysteroid 17-beta dehydrogenase 1)
- HSD17B12 (hydroxysteroid 17-beta dehydrogenase 12)
- HSD17B4 (hydroxysteroid 17-beta dehydrogenase 4)
- HSD17B7 (hydroxysteroid 17-beta dehydrogenase 7)
- HSD17B8 (hydroxysteroid 17-beta dehydrogenase 8)
- HSD3B1 (hydroxy-delta-5-steroid dehydrogenase, 3 beta- and steroid delta-isomerase 1)
- PDGFRA (platelet derived growth factor receptor alpha)
- PLEKHA1 (pleckstrin homology domain containing A1)
- RDH8 (retinol dehydrogenase 8)
- SGPL1 (sphingosine-1-phosphate lyase 1)
- STAR (steroidogenic acute regulatory protein)
- SULT1A1 (sulfotransferase family 1A member 1)
- SULT1E1 (sulfotransferase family 1E member 1)
- TIPARP (TCDD inducible poly(ADP-ribose) polymerase)
- UGT1A1 (UDP glucuronosyltransferase family 1 member A1)
- UGT2B11 (UDP glucuronosyltransferase family 2 member B11)
- UGT2B4 (UDP glucuronosyltransferase family 2 member B4)
